PMC8885846-NIHMS1759641-supplement-Supplementary Tables.xlsx-Supplementary Table 3 Down gene-ENSEMBL
Homo sapiens, Enrichr library Rummagene signatures

Study: PMC8885846
Set type: gene sets mined from supplementary tables of open-access papers
Resource: https://rummagene.com/

Labelled down (939):
AADAT AASS ABAT ABCA2 ABCA3 ABCB4 ABHD2 ACADSB ACAN ACLY ACSF3 ACSL5 ACVR2A ADAMTS15 ADAMTS20 ADCY6 ADCY8 ADGRF1 ADRA1A AGL AGPAT3 AGTPBP1 AJAP1 AK9 AKAP9
AKT3 AKTIP ALMS1 ALPG ALPI ALPK3 ALPP AMD1 AMT ANGPTL1 ANGPTL3 ANGPTL8 ANKRD17 ANKRD34B ANKRD34C ANKRD45 ANKRD9 ANKS6 ANXA8 ANXA8L1 AOC1 AP1S2 AP3S2 APCS APELA
APOC3 APOL1 APOL2 AQP2 AQP6 ARHGAP21 ARHGAP40 ARHGEF12 ARHGEF37 ARID4B ARL10 ARL14 ARMCX4 ARMH3 ARPIN ASAP2 ASH1L ASIC2 ASPNAT ASTN1 ATAD3A ATAD3B ATAD3C ATP1A3 ATP6V0A4
ATP6V0E2 ATP8A1 ATP8B3 ATRX ATXN1 AVPR1B B4GALNT1 B4GALNT3 BAALC BACE1 BBX BCAP29 BCAS1 BCKDHB BCO1 BCR BDKRB2 BHLHE41 BIRC6 BIRC7 BLTP1 BMAL1 BMI1 BOD1L1 BOK
BPIFA2 BRD10 BRINP1 BRINP2 BRS3 BSND C1QTNF3 C2 C2CD2 C4BPA CA5B CACNA1B CADM3 CALB1 CALCA CAMK1D CAMSAP2 CASP14 CASTOR2 CASTOR3P CASZ1 CBX7 CBY2 CC2D2A CCDC138
CCDC148 CCDC149 CCDC187 CCDC78 CCN6 CCND1 CCSER2 CD300LG CD5L CDC14B CDC14C CDC42BPG CDC50A CDH6 CDH7 CDKL5 CDYL2 CELF4 CENPC CEP126 CES1 CES1P1 CES2 CHD6 CHDH
CHODL CHRDL1 CHRNA4 CHST14 CHST3 CKMT1A CKMT1B CKMT2 CLCNKA CLCNKB CLDN19 CLDN8 CLEC18A CLEC18B CLEC18C CLOCK CLSTN1 CLSTN2 CLU CMYA5 CNMD CNOT6 CNTNAP5 COL17A1 COMMD3-BMI1
CORO2A COX20 CP CPA6 CPEB3 CPN1 CPN2 CPXM2 CR1 CR1L CRABP1 CRHBP CRIM1 CRNN CRP CRPPA CSTF2T CTBP2 CTSE CTSF CUBN CX3CL1 CXCL12 CYP11A1 CYP17A1
CYP26B1 CYP26C1 CYP4F3 CYSLTR2 DAPK1 DBNDD2 DBT DCAF10 DCLRE1A DENND11 DENND4A DHFR DHFR2 DHODH DHX32 DIAPH1 DIO1 DIO3 DMBX1 DNAJC28 DNM1L DPP6 DPYSL4 DSTYK DTX3
DUSP10 DYNLL2 DYSF EDA2R EDEM3 EEF1A2 EEF1AKMT2 EEIG1 EFCAB7 EHD3 EHF ELAVL2 ELK4 ELOA ELOVL6 EMSY ENPEP ENPP5 ENTREP1 EPB41L2 EPB41L4A EPM2AIP1 EPPK1 ESRP1 EVI5L
EXTL2 EYA2 FA2H FABP4 FADS6 FAM107B FAM114A2 FAM120A FAM120C FAM13B FAM170B FAM20B FANK1 FASTKD1 FAT4 FBLN7 FBXL16 FBXO2 FBXO40 FER1L5 FETUB FGF9 FIP1L1 FKTN FLRT1
FLRT3 FOXA3 FRMPD1 FRMPD2 FRMPD2B FRMPD4 FTCD FXYD2 FXYD4 FZD5 FZD8 G6PC1 GABRG1 GABRP GAL3ST3 GALNT17 GANC GARNL3 GAS2L2 GCGR GCNT4 GDPD2 GFAP GGT1 GGT2P
GGT3P GGT6 GGTLC1 GGTLC2 GGTLC3 GJB4 GLDN GLG1 GLOD5 GLS2 GNB5 GNG7 GNPDA2 GOLGA4 GPAT3 GPATCH2 GPD1L GPR75 GPRASP1 GPT2 GRIN3A GRIP2 GRM4 GRPR GTPBP8
GUF1 HABP4 HAGHL HCAR1 HEPACAM2 HERC1 HERC2 HGF HHATL HIGD1A HIVEP3 HK1 HLCS HP HPR HRG HSD17B13 HSPA12A HSPA4L HTT HYCC2 IBA57 IFFO2 IFITM5 IFNAR1
IFT54 IGF2 IGFBP3 IGFBP5 IGFL2 IGFL3 IGFL4 IGFN1 IGIP IGLON5 IGSF3 IHH IKZF4 IL17RB IL17RE INHA INPP5J INSYN2B IPO8 IQSEC1 IQSEC3 IRX1 ITIH1 ITIH3 ITIH4
ITPR2 IVD IVNS1ABP JCAD KAT6B KBTBD12 KCNA1 KCNC4 KCND3 KCNJ1 KCNJ10 KCNJ13 KCNK12 KCNK9 KCNMB4 KCNN1 KCNS1 KCTD16 KCTD2 KDM3B KDM4C KIAA0232 KIAA1143 KIAA1217 KIDINS220
KIF13B KIF1C KIF3B KIF5B KIT KLB KLF4 KLHDC7A KLHL3 KLHL42 KLK1 KLK15 KLK4 KLRG2 KMT2C KNG1 KRT12 KRT20 KRT39 L1CAM LARP7 LARS2 LCMT2 LCOR LEFTY1
LHCGR LHX9 LIMCH1 LIN54 LIX1 LMBRD2 LMO4 LNPK LPGAT1 LRBA LRFN3 LRIF1 LRP2 LRP2BP LRP5 LRRC31 LRRC4 LRRC57 LRRC7 LRRC8B LRRTM3 LTF LYRM7 MAB21L4 MACF1
MACO1 MAN2B2 MAP3K1 MAP4 MARVELD2 MDH1B MDN1 MECP2 MED13L MEF2A METRN MFAP3L MFSD6 MFSD6L MKRN3 MLEC MMAA MOG MOSMO MPPED2 MRPL30 MS4A10 MSLN MST1 MST1L
MTFR1L MTMR3 MTURN MTX3 MUC15 MUC16 MUC17 MUC20 MXRA8 MYH13 MYH4 MYH8 MYRIP N4BP1 NAB1 NACC2 NCDN NCKAP5 NCKIPSD NCOA1 NECAB1 NECTIN3 NEFM NEK1 NEU4
NEURL1 NFIX NHLRC2 NIM1K NIPBL NKAIN4 NLK NMB NMRK2 NOS1 NPAS4 NPC1L1 NPPC NR0B2 NR2E1 NRIP3 NRN1 NT5DC3 NTRK2 NUDT6 NUPR2 NXPE4 OBSL1 ODAD3 OGA
OGDHL OGFOD3 OMP OPN4 OR2C1 OR52P1 OR56B1 ORM1 ORM2 OSGEPL1 OXCT1 PADI3 PALS2 PAM PAPPA2 PARD6G PAX8 PC PCDHGA11 PCDHGA3 PCDHGB2 PCDHGB6 PCGF5 PCK1 PCNT
PCP4 PCYT1B PDE6B PDLIM4 PDS5B PDXP PDZRN3 PDZRN4 PEG3 PERM1 PFAS PGBD5 PGGT1B PGPEP1L PHACTR2 PHACTR3 PHF6 PHKB PIAS2 PIGM PIGR PIK3C2G PIK3R1 PITX1 PKLR
PKP4 PLA2G4D PLAAT5 PLCH2 PLCL1 PLCXD2 PLEKHA4 PLEKHA8 PLEKHA8P1 PLEKHM3 PLPP4 PMEPA1 POFUT4 PPAT PPFIA1 PPM1E PPME1 PPP1R12A PPP1R1A PPP1R1B PPP1R36 PRELID2 PRG4 PRKAA2 PROC
PRODH PRR15L PTCD2 PTCHD4 PTER PTPRA PTPRF PURA PUS7L PVALB PVRIG PXK RAB25 RAB28 RAB3A RABL6 RALGPS1 RALYL RAMAC RAMACL RANBP2 RANBP6 RAP2A RAPGEF2 RASGRP1
RBP4 RCBTB1 RCVRN REEP2 REG1A REG1B RETREG1 RFXAP RGS6 RGS8 RHCG RIMKLA RNF152 RNF183 RNF208 RNF24 ROCK2 RPRD2 RPTN RTL1 SACK1B SALL3 SAMD9L SANBR SARDH
SATB2 SBK2 SCAF11 SCAI SCAMP5 SCG3 SCLY SCRN3 SECISBP2L SEMA5B SEPTIN8 SETD2 SETMAR SETX SFTPB SFXN2 SH3RF3 SHISA3 SHISA9 SIGLEC15 SIPA1L1 SLAIN2 SLC10A5 SLC12A3 SLC12A4
SLC12A7 SLC13A2 SLC16A5 SLC1A7 SLC22A10 SLC22A12 SLC22A13 SLC22A25 SLC22A7 SLC22A8 SLC22A9 SLC23A1 SLC23A3 SLC25A4 SLC25A46 SLC25A48 SLC26A4 SLC2A12 SLC30A10 SLC30A2 SLC30A8 SLC30A9 SLC34A1 SLC34A2 SLC34A3
SLC36A2 SLC38A4 SLC38A5 SLC41A1 SLC44A4 SLC45A4 SLC46A1 SLC47A1 SLC47A2 SLC49A3 SLC4A9 SLC51A SLC5A1 SLC5A2 SLC6A19 SLC7A13 SLC8A3 SLC9A4 SLCO1A2 SLITRK6 SMARCA5 SMG7 SMIM10 SMIM10L2A SMIM10L2B
SMIM5 SMPX SMYD2 SNCB SNX18 SNX24 SOBP SOCS4 SON SOS1 SOX8 SOX9 SP5 SPATA31E1 SPIN4 SPRING1 SPTAN1 SRBD1 SS18 ST8SIA3 ST8SIA4 STAC STAC2 STAG3 STUM
STXBP5L SULT4A1 SVIL SVIP SVOPL SWT1 SYN1 SYNE2 SYNJ2BP SYT8 TACSTD2 TADA2B TANGO2 TAOK3 TBC1D1 TBC1D14 TBC1D24 TBC1D9B TCEAL3 TCEAL5 TDRD1 TEKTIP1 TENM2 TERT TESC
TET1 TEX13B TF TFAP2B TFCP2L1 TFF2 TFR2 TGFA TGFB2 TGM1 TGM7 THYN1 TLCD3A TLL1 TM6SF2 TMC4 TMED5 TMEM125 TMEM131L TMEM167A TMEM174 TMEM213 TMEM25 TMEM47 TMEM65
TMEM8B TMEM94 TMPRSS11A TMPRSS11D TMPRSS11E TMPRSS3 TMPRSS4 TMPRSS6 TMTC2 TMTC3 TNNI1 TOB1 TPPP TPSG1 TRAK2 TRAPPC3L TRDMT1 TREH TRIM2 TRIM29 TRIM50 TRIM63 TRPV4 TSPAN11 TSPAN18
TTBK2 TTC3 TTC36 TTLL11 TTR TUBAL3 TUNAR TXNDC15 UBE2G2 UBE3A UGT2B10 UGT2B11 UGT2B15 UGT2B17 UGT2B28 UGT2B4 UGT2B7 UMOD UNC13B UNC93A USH1G VAMP4 VEPH1 VIL1 VPS13A
VPS13D VPS39 VPS50 VSIG1 VSTM2A VSTM2L VTI1A VWA5B1 WDFY3 WDR37 WFDC12 WFDC5 WNK2 WWP2 XDH XKR7 XPC XPNPEP2 XYLT2 ZBTB4 ZC3H7B ZCCHC14 ZDHHC11 ZDHHC11B ZDHHC14
ZDHHC23 ZFHX3 ZFP28 ZFP90 ZFYVE28 ZIK1 ZKSCAN1 ZKSCAN7 ZMAT3 ZMYND11 ZNF112 ZNF117 ZNF160 ZNF2 ZNF221 ZNF266 ZNF267 ZNF274 ZNF284 ZNF326 ZNF347 ZNF35 ZNF382 ZNF419 ZNF426
ZNF429 ZNF471 ZNF490 ZNF518A ZNF551 ZNF561 ZNF562 ZNF583 ZNF585A ZNF585B ZNF592 ZNF595 ZNF605 ZNF606 ZNF618 ZNF629 ZNF664 ZNF665 ZNF667 ZNF708 ZNF716 ZNF718 ZNF726 ZNF728 ZNF732
ZNF750 ZNF773 ZNF790 ZNF836 ZNF841 ZNF846 ZNF852 ZNF880 ZNF90 ZNG1A ZNG1B ZNG1C ZNG1E ZNG1F
